Transcription factor: POU2F1 (POU class 2 homeobox 1) (part 2 of 2)
Species: Homo sapiens
Database: TFLink, small- and large-scale evidence

Targets, continued:
TPP1, NEK7, CDK5RAP1, UTP23, PBRM1, LIPH, CHRNA2, NT5C2, EIF2A, MED18, ATL3, NDUFV2, NOP56, RAD23B, OTOG, EBF1, MED7, PHB2, MPHOSPH9, KCNMB2, PANK1, KMT5C, SNRNP35, IQCH, TTYH2,
KAT6A, PNPLA4, COL1A1, COG6, FAM193B, TMCO1, CCNC, CDH15, APOOL, MIMS2, TOR1B, NOCT, SLC1A1, TADA3, ACTR1A, HSPA8, C20orf203, EYA3, IRX2, LAS1L, IFRD1, ZNF823, PATL2, CCDC87, ANKRD2,
CWC22, LEMD1, ZMIZ2, ATP13A4, ATXN7L1, LCMT2, CLRN3, ZNF233, SHBG, DPY30, TRMT13, TFIP11, HNRNPUL1, POLE3, CHCHD3, UGT2B7, UACA, ZNF587B, BICD1, PSMA2, RELL1, BCL7C, H2AX, TMEM259, PTTG1,
ENC1, B4GAT1, KMT2A, SMAD2, RHOT1, ISL2, FIG4, FLRT3, PIK3R4, CFAP69, ZNF331, ZNF14, APLF, ICE2, CDK20, KRTDAP, NCOA7, EIF2B3, C5orf34, TMEM256-PLSCR3, RPS15A, SRP14, VPS50, HIKESHI, COL4A6,
RSBN1L, GUK1, UBQLN1, SLC45A4, SMIM7, KDM4D, CDCA3, SRRM2, SETD5, ADPRS, INTS7, AKAP9, GREB1, C19orf48P, CELF6, LRRC1, MIR9-1HG, TMEM131, ZNF670, CBLC, H3C1, XPOT, FAAH2, MRPL53, ANK1,
KIF11, FKSG62, SIGLECL1, PIP4P1, IMPDH2, PDE4B, ETV6, CHCHD2, BRSK1, GRAMD2B, RSPH4A, PPFIA3, SDHAF1, POLG, MMUT, HTD2, ADK, UFM1, DCLRE1B, CXCL10, YBX1, IFT74, CEP162, DESI1, ITGA3,
MED16, RPL17, NKX2-5, DOK6, BRMS1, TRAF5, BTRC, MDH1B, CRISPLD2, COG4, ZMYM5, BMS1, NEK9, TRAF3IP2, PTMA, CWC15, MATCAP1, COX11, SLC18B1, NCSTN, TPCN2, TRAPPC2, ZNF763, ATP9A, GPHN,
LRRC61, DNAAF1, DMWD, HSPG2, ESF1, CHPF, SPINDOC, NTRK2, KIFAP3, DERA, GNL1, BCAS1, VPS35, LGALS4, RNF123, RABAC1, ING3, ALB, PUM3, GPR37, ZKSCAN2, LMTK3, STYX, NBPF11, CRACD,
TMEM59, CYP27A1, PHIP, NMRAL1, SRBD1, PLA2G3, EPS8L2, SESN2, PARP3, DUSP19, FLYWCH2, HARS1, CCR5, ATF4, CENPE, CDC42SE1, TMEM105, ERP44, JTB, RPS6KB1, EWSR1, FCHSD1, ZNF225, GCSH, LTV1,
FAM185A, NUCKS1, DDX5, RAD18, USP39, LRPPRC, CLPTM1, ZNF547, CNTRL, TSNAX, MTHFR, FAM3B, TRMT6, MAT2B, MIX23, TOB1, MVD, TRNT1, TNPO3, STK25, CCR10, PRDM10, ZCCHC14, ITPR1, MAP3K7,
TMF1, CALM3, FPGS, MYL11, SCMH1, SCGB1A1, MXD4, DUSP6, POLR2H, DEFB112, HSD17B4, ZNF25, RNFT2, GPC2, TMT1B, CCDC85C, ZFYVE1, C15orf61, MT-ATP8, KCTD8, RIOX1, COL4A5, ALG2, ATP6AP1L, SINHCAF,
FLRT2, VTI1A, LIX1L, NABP2, LYRM1, FAM177B, TRUB1, KCTD6, ZSCAN5A, MTMR8, VAMP3, OSTC, ZNF3, TDRKH, MEX3A, RFXANK, ZNF678, FOS, JAG2, ZNF428, EMC9, SYMPK, WDR59, DCAF7, ELOVL6,
IRF7, LRRC45, NHLRC1, SEMA6C, RAD51AP2, RPL31, SGTB, CCNT1, SELENOT, CDC50B, CEP120, WDR19, CCDC51, ST3GAL1, HIRA, SNRNP40, CFAP65, CNOT9, JPT1, DAPK3, MCEE, WDR3, NRN1, CNTN2, ZCCHC8,
MORF4L1, SCAP, ZFHX4, FZR1, USP37, UBAP2, OXSM, TECR, PRKCZ, NIP7, CCNB2, ZNF595, STXBP5L, E2F7, TIMM23B, ZNF426, P4HB, SPACA6, STRADA, NCAPD2, ZFAND2B, SARS1, PIP4K2C, SNAPC1, DCLRE1A,
NUP37, ZNF558, KLHDC4, COX8A, PDIA6, NIN, ERC2, MRFAP1, NR2C2AP, TANK, ARK2N, CCL27, PIH1D1, AIMP2, TTC38, POMGNT2, TBC1D31, TRANK1, RCC1L, TRIM4, ATF7IP, HSPA4, IFT57, ISG15, SMARCC2,
B3GALT2, HPS5, TNR, PPP1R8, MCM10, AQR, NUMB, TIA1, PLSCR1, RPS11, PTGER3, ALG10B, SLC26A6, CBL, RNF122, ZNF85, ERV3-1, ZNF473, SLC16A14, SAR1B, RBMS3, PIGM, GON4L, TIMM8B, NDUFS8,
MAP3K11, APLP1, CA8, HSPH1, PRICKLE1, CEP250, SIN3B, IL15, MASP2, ATP5F1A, DNAH9, PPM1B, DZANK1, METTL15, TMC3, ACO2, ARHGEF12, CRYBG1, THAP7, NSA2, AARSD1, VCPIP1, TBC1D25, POLQ, ZBED8L,
ERO1B, PSME4, WWOX, COX15, CCR2, WDR77, SPP1, MED20, POU6F1, SAE1, SMARCD1, EPC1, FASTKD5, KCNAB2, SMG9, PIF1, RAP1B, GLIS3, FRMD5, CHMP3, PLEKHA7, STRN3, FAM204A, FOXC2, IQUB,
PFKM, KANK3, MXD1, APPL1, ZBBX, RAB40C, PPTC7, BHLHE41, ANKRD29, SCAMP4, SLC22A11, ZDHHC12, IL4I1, CFAP74, TOMM40, SDHB, SLC7A7, MANBAL, DGCR8, ZNHIT3, AKAP8, MYRF, PLA2G12A, CCP110, ECE1,
H2AJ, RBMXL1, OXA1L, L3MBTL2, ZNF599, ANKRD34A, ZFAND3, KLHL28, TBC1D17, VPS26C, FAM219A, SMIM5, SLAIN2, SVIL, ELP1, TMEM52, PIKFYVE, SETMAR, ZNF304, THAP11, SLC26A7, ARAF, ZNF559, CD2BP2, PPP1R12C,
PCGF1, GGCT, ZNF480, RNF144B, MBD6, ARID3B, CTDP1, ZNF322, PABIR2, MTFR1, HPCAL4, MTMR2, COQ8A, KDM5C, SKA2, KIF21A, ARHGEF19, MMP11, ZNF136, EEF1G, TXNDC16, OTUD7B, CCDC126, ZNF749, ZNF493,
SYAP1, ANGPTL3, MDGA1, IFT27, TTC1, ZDHHC9, DYRK1A, CPAP, SLC12A5, RCAN1, ILRUN, CELSR3, PNPLA8, P3H3, ATM, GOLGA1, PCYT1B, ZNF692, AZIN2, AAR2, GSTO1, CHD2, MIB1, YARS2, CXCR5,
C1orf35, SH3GL1, CNPY2, HOXA3, DNPEP, ZNF830, NR2C1, SELENOP, CLHC1, ZNF268, ERCC2, KARS1, RPL11, SC5D, C19orf53, SIRAL2, ZNF69, CBR1, SSR2, ZNF74, STK40, BTN3A3, CALHM2, PMP22, DSCR4,
DES, NOPCHAP1, ETV1, PCDHB15, IQCC, OSGIN2, LZIC, NCAPD3, PLCXD1, MRPL43, RPL36, DDX39A, KRT18, DDX42, TSPAN9, CDC42BPA, AKT2, OAZ2, CELF3, RFX4, ZNF682, CCDC12, CRTAP, NIPBL, FSD1,
STX16-NPEPL1, EDRF1, LONP2, BMERB1, MYBPC1, DAXX, OTUD3, PLCG1, RANBP2, SBNO1, BTN3A1, NFXL1, C1orf159, VBP1, EEF1A1, C8orf44, ADGRF2P, RUFY3, ZNF174, GPR108, ZNF575, FBXO16, MIA2, RAB13, PHACTR4,
RPS24, MICAL3, PIK3AP1, CCDC112, ZNF879, AR, ALG1, MGST2, MAP3K14, MPV17L2, SLC17A4, LZTFL1, DAB2, IFT70A, RAPGEF6, KCNH4, COG8, RSRC1, MALRD1, COQ6, NUDT2, BACH2, C1orf226, PAN2, TSC22D4,
SPAG1, ESD, LPIN2, NPC2, ZSCAN32, ISG20L2, CEP164, SGK1, CCSAP, GNAT1, RIMOC1, MAN1B1, KMO, SYNE4, DDX47, SNX1, DNAJB9, MRPS33, CAPN6, RAB2A, IFT122, RPS5, WBP11, AOPEP, DHX30,
SLC25A32, GAPDH, DNAI3, CFAP410, MPLKIP, NASP, H2BC5, CCDC163, DSE, MYORG, DLG2, FBRS, ECPAS, ACTB, IMPDH1, MLLT3, CBLB, C2CD3, PCDHB5, KLHL27, DCAF11, ATP7B, VAMP7, DNAJC7, DYRK1B,
GFM1, ZNF283, ADPRH, NXPH1, AHI1, LIMA1, STX16, PPT2, PNKD, TMEM70, MTHFD1, IGSF5, NAGK, GGPS1, CMPK2, SLC2A12, PAFAH1B3, DNAJC4, AGR2, RPLP0, CASZ1, B3GNT4, OCIAD2, CTNNBIP1, STEAP2,
RNGTT, PARG, SUPT16H, TSNAXIP1, CNNM1, PSMA5, NECTIN3, ACOT7, RSRC2, DALRD3, CDK5RAP2, PRPF4, EFNB1, MR1, CNTN5, PPM1L, CDC50A, DLEU1, TRMT10A, LRSAM1, ARRDC1, CD81, SLC26A11, EIF1AD, LANCL2,
SRSF1, TASOR2, ECD, PKNOX1, LYNX1, YAE1, IGHV1-2, AP1S3, LCA5, HES7, TLCD5, DCAF4, RSL24D1, FNDC3A, TCOF1, SCAND1, SEPTIN7, RARS1, OCC1, CENPL, FASTKD2, TFAP2A, FARP1, HNRNPM, COMMD10,
FLNB, ANKRD40CL, PKP3, ARMC8, IL2, ZFP91-CNTF, WWC2, CHMP4B, DBNDD1, DNAJC3, ABCD3, U2SURP, MBOAT1, MROH2B, UGDH, CDC25C, SELENOF, GOLT1A, PRPF40A, FOXK2, BBS4, NR2C2, GYS1, LRWD1, MESP1,
CNNM2, LIN54, TCTA, PTGS2, HJURP, PNPO, CCAR2, SFPQ, SCFD1, PITPNA, CADM4, RMDN1, RNF31, NDUFAF1, FAABTP, TUT1, CNTNAP1, RAB4B, CTNND2, RPL15, MTOR, RSU1, MAT2A, PRRT1, POLR2K,
UBE2Z, USP5, UCHL5, DHX29, PGD, COX10, IFT172, VPS41, AFDN, MRPL34, MPZL1, SVOP, ACTR6, LRRC47, WDR89, MAF1, PEF1, KCNJ11, LETM2, MRPS18C, ZNF555, LAMA4, WLS, NAP1L2, CEMIP2,
GTF3C6, TCF4, AZGP1, YJU2, TRPM2, GCA, C11orf52, NDUFA13, SUOX, LDB1, KRTAP3-1, UGT8, DPM3, ZNF562, TMEM143, CREG2, UQCRFS1, NADK2, TBCCD1, CUEDC1, ATP6V1F, GNA12, MKRN3, EIF3M, RAB11FIP5,
ZNF219, ELK4, MNT, BFSP2, RPS10, POLD3, CHLSN, SLC2A6, HIF1AN, DDX23, USP35, EXOSC2, TNKS, NOP10, ZFPM2, RNF139, HERC4, MLEC, CRYGS, DBF4B, INTS8, ZKSCAN3, CWC27, SIRT6, PLEKHA8,
PABIR3, RBBP8, EAF2, CDK11A, PRKAG2, COA6, SOX2, ACP6, ESPL1, GIGYF2, TNPO1, HIBADH, SLC25A30, ARHGAP1, API5, PNPLA6, FBXO7, RHCE, ATP6V1E1, KBTBD7, MXI1, FBXL5, UQCR11, VPS52, BROX,
ULK3, BANF1, YBX3, TOP1, TMEM116, ENO3, DNAJA2, CES3, FNTB, GPSM3, PUS7L, PCDHA2, TMA7, PCSK6, TRIM35, DNAAF9, FBXW11, ZNF91, CIRSR, C4orf36, TRIM23, TOR1AIP2, UPF3B, ARG2, CENPO,
CCNB1, MAP3K8, POU2AF1, PIP5K1C, GFOD1, LEPR, ERCC4, PREP, XAB2, HBP1, AHCY, RER1, LRRC8D, ZNF695, CC2D1B, VPS25, GOLT1B, SLC19A3, MIMS1, ZNF700, RAB27A, ECT2, CD79B, CABLES2, JPT2,
BCL9, BPGM, SACM1L, GLA, MAX, AXIN2, GSK3A, RNF187, HOXB6, HCFC2, ATP5F1D, ZNF814, KIFC1, DNAJC14, TP53, TMEM108, CHDH, ABTB2, CSPP1, UROS, LY86, ZNF57, RNF217, TMEM165, DDX49,
C6orf58, NUDT15, DDIT3, CCDC116, ABCB9, MFN1, BLOC1S2, MED28, NOL7, HOXA9, PEX16, CEP70, ATF7-NPFF, UBP1, ANAPC15, LARP4, HNRNPA2B1, RABEPK, CSRNP2, CLPB, SIGMAR1, RARS2, FASTKD4, KLHL7, TMEM126A,
CCDC22, ASB16, SULT6B1, CACNB2, ILF3, STX10, CDK16, D2HGDH, CHCHD6, SCAF1, PSPH, CALD1, C3, EMSY, TRIM21, FBXO34, ZZZ3, CITED1, DBX2, WHAMM, DCAF16, MAGIX, NGDN, NFKB1, NSUN4,
ZSCAN10, STUM, STIM1, HCFC1R1, TMEM25, SEC23A, RPL7A, ELOVL3, RIGI, COPA, TOPORS, NBAS, TP53RK, INTS6, OSTM1, PAK4, PRKG1, BTF3L4, SRSF5, ELL, POLA1, FBXL4, RRM2B, TNS4, DAGLB,
IRF2BP1, EXOC5, FBXO10, CALCOCO2, TMEM260, SMC4, SLC39A14, RCOR3, CENPP, LAMP5, FTO, EIF2S1, DGKH, RBM6, IFITM1, SPOPL, TMEM115, SLC1A4, WWP1, JAG1, ARF3, SRP72, FBXO36, PAX5, C5AR1,
PTER, SPECC1, GATAD2B, ISCA2, ZNF385B, RMND1, HOXB7, RILP, SS18L2, PRKCI, PFDN1, SNRNP200, CENPF, JPH1, NDUFB5, GOT1, LRIG1, NFKBIB, HINT2, FOXRED2, SNRPA1, PRPF6, TBC1D10B, TERF1, EEPD1,
ZNF440, CDC123, CUL4B, HDAC5, RNF225, NPAS2, RDH11, MTCL3, ARF6, THNSL1, ITGAX, CEP295, ZNF224, ZDHHC5, R3HDM1, ZNF354C, PI4KB, PNN, EPHA3, PHF12, ZNF16, TENT5B, FOXA3, POGLUT2, DNAH14,
AMER1, APTX, LRP10, OSTF1, BAX, EEF1AKMT4-ECE2, DLGAP2, NUMA1, NFIB, UNC13A, CALCOCO1, GSTM3, ADAMTS17, COQ2, ROGDI, NBR1, MECOM, HMBS, PRPF38B, ZBED6, RAPH1, CHD3, RELA, MVB12A, CNIH4,
KDM4A, ZNF24, IDH1, CLUH, CTNND1, POPDC3, ROBO1, GPR137C, MED13, CDCA7, RPL7, SPATC1L, PITPNB, CHTF8, RASSF8, EXOSC9, SH3BP2, B3GAT3, ZNF843, SLC39A2, H2AC18, FRAT1, ZNF212, NFYC, DDIAS,
ZNF674, EARS2, ENY2, UNC79, HOOK2, LTBP1, GCM1, IGFLR1, HSDL1, INTS6L, ADRA1A, AIF1L, VKORC1, RGS14, H2AC14, CLSPN, CALR3, KLHDC8B, EXOC8, EIF2B1, SCAMP5, CEP68, UGT2B17, PXYLP1, OTUD6B,
MNS1, TICRR, LIPE, TMTC3, ABCB6, RNASEK-C17orf49, VRK1, TMEM248, STIL, PTCH1, KDM3A, MTREX, ST6GAL1, AP4B1, H2BC21, EYS, UBE3B, ZNF716, ING1, FOXJ3, IMPACT, FCN3, SORBS1, FBXO9, WDR82,
KLF7, KBTBD4, RAD54B, RBM8A, TMPO, TPBG, SMPD3, NF1, ZNF165, RBP2, VPS33A, DDX3Y, BABAM1, SPEN, RPS3, MACF1, PDXDC1, TSPAN19, DENND6A, ATG9A, IL1RAP, CRLF3, RPL7L1, BRCA1, METTL25,
CAPZB, ESS2, ADAMTS6, SPEF1, NUDT5, GPALPP1, HNRNPD, PAX6, DGKZ, ANKRD12, AFF3, UBE2D2, BCKDHB, SF3B6, NAA80, SH2D3A, MICU2, MED21, KRT10-AS1, TUBA1B, PIDD1, TENT2, PTPN12, CMC2, PRRC2C,
GALT, KPNA3, HIF3A, NCDN, TM7SF2, C1orf74, MUCL1, DHX40, PDCD11, AAMDC, CALM2, GNMT, NDUFAF6, MIGA1, BST2, SLC6A15, SLC15A4, WDPCP, ARMH1, S100A4, COMMD7, RHBDL2, STX7, RTN4RL2, PTRH2,
COX5B, TBX6, TCTN3, BMX, DDAH2, HYAL2, RIC8B, ABCF3, ZNF256, HEY2, ABR, PRDM2, POLR3E, DCAF1, ILDR2, PRPF40B, ALDH3B2, ALPL, BTC, APH1A, MEIS1, OTULINL, ATP5ME, NT5C, UTP11,
BUB1, ENPP1, NHLRC3, SDHC, ZNF878, TSR2, EBP, PRAME, ALOX12B, MTCH1, PALLD, IFI44, MEAK7, IREB2, PHGDH, LTA4H, GXYLT2, CDKN1B, KMT2D, ARAP1, SPCS2, NDUFB8, HNMT, FAM135A, TRGJP,
ZBTB6, COL16A1, HNRNPC, MAD2L1BP, KDM8, CDKN2A, MRPL15, ARL2, AK2, STT3A, AP2A2, TMEM179B, RNF10, PLD1, RPS4Y1, MCMBP, SUPT5H, RSPO2, GPD1L, KCNJ3, ALDOC, ATP5MF-PTCD1, SMAP1, BRINP2, GPANK1,
CCN1, ATP6V1D, DCTPP1, FZD8, YAP1, CSRNP3, TEAD4, NFE2L1, NDUFS7, PARS2, SLC31A1, TUSC2, ZNF182, PHF14, JMY, DST, ZNF667, DNAJC10, STMN3, AMPD3, STAT3, CERS4, GSTP1, STEEP1, CCDC146,
ARHGEF16, DORIP1, CSTF1, GNPTAB, PDE3A, ANAPC5, CAMTA1, MACROD1, RPL27A, ZCCHC7, UPP1, LAMB3, CDK4, ABCC4, CUL7, SPRY1, AIRIM, RPL24, GLE1, CCDC192, CREG1, CPLX1, CHST15, ETFA, LPL,
SIRT3, TTC32, ZC3HAV1L, DHX9, DNAJC5B, STAT2, CHORDC1, CITED2, ZNF623, TOR1AIP1, TRMT2B, UQCR10, POLR2A, CHMP1B, CCHCR1, DUSP22, MCM6, ATP8B3, P2RY1, MSH3, RASAL3, WDR43, ZNF730, PTP4A2, PMVK,
ABCC2, UQCC1, MCAM, PPP1R11, SEC23IP, LDHB, CYC1, BLOC1S6, ZNF680, FGF12, SERINC5, HDGF, MS4A2, SCOC, DHDDS, MEF2D, IRF2BPL, HLA-DMA, ZNF418, RTF1, LTO1, ARAP2, ZNF709, MKKS, COPS3,
BBS10, VCAM1, BRI3BP, HOXB3, NDUFA5, SF3B3, SH2D3C, DYNC2I1, NR3C2, SNAPC4, AKR1C1, NAALADL2, LARS2, TNFAIP8, TLX1, MTCH2, ANAPC13, HNRNPK, HBA1, RPS4X, DNAJC6, RACK1, SUGT1, ARHGAP24, RHOH,
NCOA2, RAD23A, SPSB3, POM121, PAX2, GPR146, ELOVL7, HSD17B14, INTS11, GPRC5A, PTGES3, OTX1, OTUB1, GPRASP3, LRRC41, SH3BGRL, ESRP1, FBXL8, CHRM2, KPTN, DMXL1, SPNS2, HMG20B, CWF19L2, HSPA6,
CSNK2B, VPS51, HDAC2, PIK3IP1, COG3, TMEM39B, CCNA2, MUC19, UQCRC2, SMIM13, DCTN3, OXR1, SLC35B1, SMTN, BCAR1, SHLD2, COX6B1, MRPL48, ANKMY1, NAPA, BOLA3, ADNP2, VAV3, CCT3, PRDM4,
HNRNPAB, HESX1, DHX38, TSG101, MED25, ECSIT, ANAPC7, PHF6, NSRP1, LRRC56, VPS4B, ZNF250, CDK19, MRPL24, DGKD, ACVR1B, TBXAS1, TMEM245, BAZ2A, PDZD7, PSMD13, LEO1, PAK1IP1, TMEM183A, PCDH12,
FBXO33, SLC39A3, MMS19, BLCAP, GRB7, ZRANB2, TPGS1, VPS13A, ASPA, TRAIP, PABPC1, TNS2, TMEM232, SPG11, EEF1AKMT4, FKBP8, FAAP24, ARPC4-TTLL3, RBM19, LIN37, B9D2, COPB1, ZNF44, ZNF713, WDR1,
EIF1, FAT3, SHC4, NIT1, HRAS, RAD51, IRS2, YTHDC1, TSLIG1, RUSC1, H2BC11, ZNF99, SYVN1, DEF6, SETDB1, CNOT1, ARRDC3, PDZRN4, C2orf92, DENND3, SYTL1, PIK3CB, FAM81A, ZNF649, IER5,
SNX10, RRN3, ABI2, XBP1, PNMA8A, LMO4, LNP1, RPIA, ZC3H12C, CSAG1, SPPL2B, RAD9A, NUDT17, POU1F1, CDR2, DCP2, UAP1, BLVRA, RAB20, RPA1, TYW1, ARL14EP, H2AC12, PRR13, MEOX1,
LRCOL1, RBIS, ASAP2, SAMD9, METTL13, EGLN2, CD70, SPIRE2, ATP6V1G1, ROCK1, SMG8, GPR21, SNRPD3, CRKL, NEK10, PSMC1, ORC6, PPP2R3C, RBM12B, SNRPA, MANBA, ELF2, LARP1, ZNF211, UTP4,
ARHGEF37, ACTN3, MLST8, HECTD1, BCAP29, ZBED8, HMGXB4, AXDND1, PLEKHH3, IGHV1-24, RHBDD3, FOXO6, STAP2, LMLN, LARP7, PDCD2L, RBPJ, PCDHGA11, RAB11A, PTCD3, CDC23, PIP5K1A, RMI1, CSNK1A1, FAM43A,
ZNF768, CENPA, UBE2F-SCLY, ARL2-SNX15, ITPRID1, SCLT1, TRAPPC2B, ZC2HC1A, DRAM2, IGHV1-58, SLC16A6, RAB43, TMEM101, MPV17L, TYW2, PMS2, THAP12, ASXL2, ARPC4, FTSJ1, ECHDC2, NFATC4, HDAC11, MAFA, NEDD4L,
NEGR1, SEC23B, RAB18, DDX52, TSC22D3, EIF3J, BDKRB1, FIP1L1, WIPI2, MCUB, PRMT1, ATAD2B, NAT10, PXMP4, ITGB3BP, LIPA, DEMA1, GNAL, DCLRE1C, SYT5, GLS2, BBS1, MAGOH, ZNF738, DCTN6,
MTTP, SPATA7, PLEKHG5, PTK2, TSTD3P, SLC2A1, EHF, POP4, CEP112, LRRC23, OSBPL3, MFAP1, KBTBD11, RNF44, ZBTB45, PLK3, CD4, SUPV3L1, ERI2, FHAD1, AOC2, MTFR2, TSFM, SETD1A, SERPINB6,
TMED4, MNMIP1, NOL9, ARHGEF26, TRPC4AP, SPRR2A, FAM220A, ESYT2, SNX25, CASP1, RNF181, CCDC117, PRRT2, PHYH, ZFYVE19, PCM1, ST7, RDH10, CGGBP1, SHARPIN, SLITRK6, TMX3, RNF2, MKRN2OS, C2CD4A,
NAP1L4, GIN1, RAI14, DCP1A, ATG16L2, MTRNR2L1, DNAJB1, CGB1, PANK4, ONECUT2, TRNAU1AP, MAN2A1, DKKL1, RAD9B, TTC19, JAK1, LIFR, PLCXD2, ANGEL2, TMED7, TJP2, LMO3, SLC25A35, GABRB2, KHDC4,
ENO1, ZNF138, SPICE1, CSNK1G3, TLE3, FPGT, PCSK4, NAA60, ATP1B2, RUMY1, CTU1, C11orf68, SPTSSB, HIVEP1, ADGRB2, TRA, GTF2H1, SELL, PPP6R3, F2, RASIP1, SLC33A1, MEPCE, ORMDL3, HBS1L,
ZNHIT2, TBC1D8B, PTBP1, RPL29, SPIRE1, TTC39A, LRMDA, SRXN1, BBX, PDK3, SYNRG, MBTD1, EPS15, RDH12, KANTR, MED24, XRRA1, NCOA4, PCYOX1L, DECR1, SKAP2, RAB5IF, ENTPD7, ZNF550, C6orf120,
ITK, ABRAXAS1, LRP6, HMGB2, TSHZ1, CENPK, NEDD8, THBS3, PRKCH, DHX15, CLSTN3, SLC39A6, MRPL16, C3orf36, RRP9, RBM23, TSEN54, SMAP2, C14orf119, HSD17B11, ZDHHC1, COPS4, ATP2C2, BIRC3, MTG2,
FGD4, BAZ2B, DCAKD, ZNF846, CETN3, STC2, CD79A, DYRK2, ZBTB5, ZNF117, RABGAP1, OR10J1, KAT8, LRIG2, DNAJC11, AGFG2, BUD23, DFFB, SPHK2, NEURL3, MAPKAPK5, ATR, ARHGEF39, FOXP2, MATCAP2,
TRAF7, MPC2, RDM1, MTHFD2L, CADM1, PJA2, CCNG2, NHLRC2, GNB2, ARHGAP11B, MPP7, IP6K1, STK38, INTS5, EDEM3, WASL, NOP53, FRAS1, C1orf105, ZNF574, C4orf54, CLDN4, CAP2, VTN, PFDN5,
MRPS28, MAPK4, SUPT4H1, CCDC88C, CBX3, ZNF600, UBOX5, FKBP3, FAM156A, ZNF177, COPS7A, GANAB, CCT6B, C11orf65, EMB, DOCK6, STXBP3, NVL, EHD4, ACSL3, LSM1, ADGRL4, MLH1, NOTO, CEACAM19,
P3H4, ACOX1, ZNF254, MAP3K2, RADX, EIF3E, ZNF302, ERVV-2, SREK1IP1, UTP6, IL11RA, DNAJC13, PTRHD1, MID1IP1, SIL1, ACTMAP, DNAJB5, KIZ, MACROH2A1, SLC6A2, NAGPA, UBA1, UBXN6, PIGL, ZNF207,
GNPDA2, KBTBD2, KLHDC2, EIF3F, UGT2B28, FZD1, AK9, SRGAP2C, E2F4, MARF1, TIMP1, CLCN6, DBF4, SIX4, HSPA1L, CYP3A43, HSPA2, SERPINH1, CBR4, TNFSF18, ZNF500, NFE2L2, CIAO3, FICD, IPO9,
FKBP1B, QTRT2, VDR, MYO5A, ZFYVE16, ROBO2, BTG1, MRPS27, ZBED5, FZD2, CDC7, GAN, AIMP1, PSMD5, CTTNBP2NL, LGI3, BRINP3, TIMM44, CCDC97, DDX50, BRPF1, MSL2, TCHP, NME2, KIF20A,
SREBF2, HARS2, POGK, AKR1D1, HNRNPCL1, IFI6, SMG1, TXNDC11, SMIM31, PRH1, CARD16, TMEM218, SNIP1, DLG5, STX4, NECTIN2, COX5A, NIPSNAP2, GNAZ, IKZF4, POP5, CLN6, ZRANB3, KAZALD1, PI4K2A,
PIN1, SCO1, SLC25A40, C19orf38, SNW1, GATA1, TSC1, HSPD1, CYP19A1, PIK3CA, COX14, FEM1A, POLR2G, SGF29, AP1G2, ZNF718, IGF2BP3, MAPKAPK2, KLK15, TRIM46, ZFYVE21, OLFM1, FBXW7, UBAP1, PSENEN,
ANKRD13C-DT, HP1BP3, ANKRD53, CCDC171, C6orf52, TIMMDC1, ZNF408, ZFY, TCP11L1, TSR1, RESF1, UGT1A1, DRC10, DESI2, CDC26, MAK16, MRPL50, DDN, ACTR1B, TSLIG3C, ZDHHC7, TNFRSF10B, METTL17, NPHP4, AFG2A,
KLHL35, EIF5, TENT4B, ZNF891, CC2D2B, MBD3, CYB5D1, SELENOH, DEGS1, CRADD, C6orf136, ZNF397, SYNGAP1, REPIN1, SACS, RALGPS1, SLC30A5, TBC1D15, ZNF444, CENPS, NAA40, ARHGAP33, TSPAN31, LIMD1, DBT,
GOLGA2, SNAI1, ASGR1, CFAP70, RPP38, NACAD, CATSPERE, SOX7, PHB1, MISFA, STRAP, WDR11, ZNF706, NCBP1, LRRC36, BEGAIN, PGAP2, RAET1G, NOL12, TPH2, TCP1, IDH3G, STIM2, HACL1, GRB10,
CNKSR3, MRPS35, CHAD, USP43, RHEB, AP2A1, FIRRM, GPAA1, ZFP36L1, UBE3C, ARHGAP19, GRN, FOXP1, RSPRY1, EML5, CLPX, SMC1B, RPN2, ZNF276, ZNF681, APOLD1, RPGRIP1L, BACE1, XKR6, CEP85L,
CKS2, SULF1, RPL27, IGDCC4, COL17A1, UBE2T, OXTR, LGMN, MINDY2, RPS27A, EXPH5, GNRH1, RAB5B, FERRY3, HIVEP3, ABHD17B, PGCKA1, SCN1A, NFX1, LAMTOR2, ALDH4A1, DUS3L, ZNF394, KLK8, SLC60A2,
SRSF8, PBXIP1, IST1, WDFY1, RBM15, IFT140, RNPEPL1, ZNF771, ADPRHL1, PSMC2, NEUROD4, AIP, TOB2, RPS6KA1, POLR1E, CEBPZOS, C1orf116, CCDC28B, ETFDH, CRB1, ZNHIT1, CC2D2A, PHF20L1, RPS8, SCFD2,
PANX1, ZNF503, RRP36, CDKN3, TAPBPL, HEXIM2, PHTF1, ZDHHC24, SCAMP1, LZTS2, FKBP15, FCSK, NMNAT1, TSPYL2, FADS2, ADI1, PRDM15, CHAF1A, FAM193A, YAF2, RAB33B, PLGRKT, CHD9, CNST, CDC25A,
KIF2A, BRIP1, NIBAN2, MRPS17, ZCCHC4, TTC6, CARMIL1, SYT11, PHACTR1, PPWD1, SMCR8, DDIT4, ARL5B, BBOF1, MIA3, SLC35F5, MIEF2, MPP2, MINDY1, TMEM161A, HSPA13, ZNF484, BAIAP2L2, MXRA7, HEATR1,
TFEB, ATP13A1, WDR27, TCF7L2, SYNGR4, FDPS, DDX19B, DENND4B, MRPL4, RPL41, CCDC80, SNX18, COQ8B, THAP5, RNF20, HAX1, PIGK, SOWAHD, LHX5, DSTN, COQ4, FOXM1, ZNF813, ABCA3, RNF169,
SETD9, NTAN1, RPL37A, OR2B11, LPXN, ZBTB7B, INVS, DIP2B, DSCR8, F2RL1, PLA2G7, ARMCX5, COX7C, PRDX6, EXOC4, DGUOK, USP27X, ATP6V0C, TCF12, TTK, TSPYL1, TMEM50B, RPS27, SP2, MPI,
ACBD5, CEP104, SLC9A1, ACSBG1, GDF5, PTPRB, DCUN1D4, CCDC9, PPP1R14B, UBE2F, BMF, ID2, C1orf56, MARK2, NUBP1, NSMCE1, MEF2A, PLEKHJ1, BTF3, INO80C, FHIP1A, CP, SF3B1, WHR1, ZNF524,
KCTD10, XRCC6, CENPC, ING5, SF3A3, TAF5, AMY2B, UIMC1, KRABD3, FAM86C1P, OMA1, NUTM1, CCDC43, TANGO6, RIDA, SYNJ2BP, STARD10, LMNB2, UGGT2, SUV39H2, MAP3K3, SLC31A2, AP5M1, ETF1, VIM,
SMARCC1, ZNF43, ZNHIT6, CCDC18, PEX11B, RNF115, NUP88, ACAD9, MMP10, NELL2, PLCXD3, EPOR, SELENOS, HNRNPA1, EIF4G3, UQCC2, KIAA1217, ARL15, DIS3, UQCRH, TLX2, RASSF6, UBN2, HOMER2, TXLNG,
NR1H2, PIPOX, S100A11, UGT3A2, MYCBP2, ZNF551, NEK11, RPL6, PTGR1, TM9SF4, SLC25A27, ROR1, CHMP2B, NFKBIZ, IVNS1ABP, ZNF585A, RB1, MKRN2, KCNG3, HSDL2, FDX2, ANKRD24, CPOX, MPDZ, SERBP1,
TMCO4, TSPAN1, SCD, CDK2AP2, KCTD3, NKIRAS2, DDX17, PASK, RPL22L1, NUDCD1, PALM, RPL18, MDM2, ELK3, PIGBOS1, TEPSIN, FAM229B, FBXO47, C11orf96, ARL6IP5, TTLL6, NUB1, PRCC, METTL26, RPL28,
KRT83, ZC3HC1, AKAP13, PGM3, RPL32, MBD4, BCL9L, SCP2, AJUBA, CDH11, RTN4, PER1, PDE4C, NOL8, STPG1, CACNA1A, SIRAL1, RPL5, DEDD2, TLNRD1, ZNF672, ANGPTL1, PAPSS1, TMEM18, TOR1A,
LASP1, IGHV7-4-1, GARNL3, DHTKD1, RAB4A, HIPK1, KRT39, STK11IP, CCDC186, ADAMTSL4, IGLV9-49, SNRPC, ELL3, C4orf46, C9orf85, NDUFB11, NFKBIL1, CLPP, MAP3K9, RAB37, ATP9B, TFB1M, CLCN2, OIP5, DHX36,
CLGN, IER3, SRSF4, FKBPL, GATA2, PQBP1, CXCL8, TRMT5, ZNF583, PIAS2, ZWINT, DHRS1, CUEDC2, INCENP, YIPF2, NHP2, RPS6KA5, FOXRED1, RBM5, MGRN1, TRAV8-7, TRNP1, CHRNB1, SPTLC1, ASNSD1,
VEZT, ORC2, NAP1L6P, IL5, HTR3A, CARS1, PTPRH, ISOC2, TMTC2, ZCCHC17, ZSWIM4, PMEL, NPAT, COL21A1, MAGOHB, MAPRE2, EEF1AKMT3, SRF, GATAD1, ELF3, XPO5, DRC9, ACTL6A, COMMD6, PCDHGA10,
ZWILCH, LETMD1, FLVCR1, LPAR1, ESRRA, MRPL11, RBM33, WASF1, RPUSD2, CD68, ATXN7L2, ZSWIM6, LOXL3, PSMB3, RPL34, ZNF425, STAU1, MAP3K12, CD8A, ANKRD13A, AP3B1, ORAI1, NCAM2, INSIG2, BCL2L14,
MEF2C, SMLR1, SEC24C, SFTPA1, CSNK1G1, SLC38A9, PPP1R15B, H2AC6, SART1, GFRA2, DIAPH2, WNT2B, CDH22, BDP1, ZNF625, CA12, CHIC2, ZNF776, TMEM117, CXXC1, MRPL42, ATG3, SNU13, SLC60A1, DNAAF3,
KNSTRN, ATAD2, ARIH1, ELOC, PHF5A, CDK2, TEDC1, TMEM53, GLG1, SLC25A36, TET2, MRPL18, MYL6B, CHSY1, EXOC2, HASPIN, PNRC1, PPM1F, CNOT10, TSLIG3B, ZNF280C, PRRC1, NUFIP1, MEIOC, HADH,
MAU2, BTK, IQCB1, HMGB3, PRR11, ZNF668, RPL9, MYL6, GRWD1, ERG28, DNAJC16, KRABD5, FGL2, GBF1, RDH14, CC2D1A, CANX, PAM, TCEA2, TACO1, DDX18, GPR156, PA2G4, ITLN2, EXOSC5,
USP10, PABPN1, AP2S1, TSC22D1, ITCH, POLR3GL, C9orf78, RBCK1, PALB2, MEIS2, MYRIP, CAV2, USP38, G6PC3, HHLA2, TBR1, GABPB1, GPM6A, TMEM69, CHURC1-FNTB, GLT8D2, FADS1, BRD10, RTKN, AURKAIP1,
BDNF, PCBP4, TMEM203, NRBP1, SLC26A2, CLDN14, AASDHPPT, AP3D1, CREB3L2, KCNS3, HAP1, ORC1, SRSF10, ADSL, KRABD2, COG2, ELN, NCBP2L, THAP6, FAM168A, DNAI1, P2RX6, TRPS1, CLCF1, KLHL38,
TIMM9, THRAP3, CYP2C8, DOC2A, TEFM, ZMYND10, CCDC191, EMC2, POLD4, TRAF4, SORBS3, ABL1, PRDX5, TYW3, ANKS3, PKMYT1, MBNL2, DHPS, TOR3A, EPHA2, CRYZ, VIP, CFAP57, AKAP8L, NSMCE2,
MIEF1, PDS5B, ASAH1, MORC3, RPS2, CRY2, PDE6D, GSK3B, FBXO8, LMBR1, TESK2, HSP90B1, CHCHD5, FKTN, SERINC3, ZNF791, KATNB1, TXNL1, MINDY3, KIF18A, PIK3R1, RCN1, AAK1, LBR, E2F3,
SZRD1, CSF2, TBCB, MAP1LC3A, TMEM94, ZNF436, COLGALT1, PPIA, DACT3, RANGAP1, TTC23, AKR1A1, SPI1, NLGN2, MBOAT7, RHBDF1, SERF2, EIPR1, ADM, ADO, MFGE8, POM121C, CYB5R4, SMG7, VPS26A,
ASB8, LSM5, EDEM2, ATP2B4, DMAC1, ATF6, GOLGA6L2, PES1, TMEM134, SAP30BP, NEK3, SLC61A1, HAUS5, GPKOW, CDC42BPB, CCDC86, BCAR3, IMMP1L, SIN3A, WBP1L, MAP9, TMEM33, CCDC28A, C5orf47, KHSRP,
RPS9, NES, BORCS7-ASMT, PHF8, BFSP1, SLC39A8, TPCN1, DTX4, DONSON, ZBTB26, AHCYL1, DPAGT1, OTUD5, CELF5, ARMC2, PLIN3, OXSR1, PELI1, RFX2, CDC42EP3, BACE2, CLP1, MRPL52, ZW10, MTIF3,
NSUN5, USP30, BKGD, ATP5MJ, CNNM3, BUB1B, HPGDS, DNAJC28, TCAF1, PCDH8, WDR48, TRBV20-1, GTF3C2, KDM2A, SKIDA1, CREBRF, LIPC, METTL2A, ZNF875, EMC10, EIF2B5, ERP29, ZNF569, AIDA, SPAG7,
ZNF98, CAPN13, STOML1, HEATR5B, ATG7, JOSD2, ZCWPW1, GAPVD1, EMC3, FKSG59, ST8SIA4, RUNX1, TNFSF10, USF1, DNASE2, CEP44, OSBPL6, BAZ1B, ZNF584, SLC25A19, LYSMD1, FBXO42, LPP, CAND1, DUOXA2,
CNTNAP2, GFM2, PIGA, RPSA, STAG2, ADAT3, ITGB1BP1, DPF2, ERICH6, TYK2, ATPSCKMT, INTS12, ATXN3, HSPA1B, NDUFAF8, BATF, SNX11, DDRGK1, RHOV, ZNF19, FAM32A, GPBP1, SUCLG1, POLR3D, NUBPL,
CPSF7, LDHD, FER, MARCHF5, SRPRB, EFL1, RPS29, HNRNPL, NHERF4, ZBTB3, ARSK, S100A10, CCDC127, H2BC12, NFIX, RNF38, XPO7, ZFHX2, INTS14, ADSS2, C1orf174, MAP1S, INTS4, SLC9A6, TRIM3,
EFCAB11, MAPDA, SGPP1, ARHGAP11A, ZSCAN23, PIK3C2A, DERL3, WDR13, DMAC2, OAT, MBIP, ABHD8, DACH2, ABCF2, TRIM34, CDV3, PLEC, ENKUR, RPL19, ZNF687, NR1D2, IL4R, DPYSL2, RFX1, SLC30A10,
VAMP1, ENPP3, ANKFY1, ADAM9, PSMG4, DHX8, ULBP2, HSD3B7, CCDC32, ABCC5, VSX1, EHHADH, H3-3A, SLC25A14, DNMBP, BRD2, ASB18, NCAPH2, LDLRAD4, ASMTL, POLK, HAUS6, MMP15, TLCD4, ZNF471,
ZNF780B, ZNF627, CHCHD4, PAFAH1B2, FBXW9, DGKQ, C1QTNF2, KIF3B, ZNF253, RBL1, RBMX2, ATG4A, XPR1, TMEM258, GSAP, NIF3L1, H1-5, PKN1, SLC25A25, SCAMP3, SDF2, CCS, LRRIQ3, SUPT7L, BACH1,
APELA, PCDH1, SLC25A51, SMU1, GSTCD, HIBCH, MZT1, SNX22, SLC22A5, HNRNPA0, AARS1, TAF10, TMEM129, ARL6IP6, TRIM39, SLC1A5, TRIM37, GOSR2, WDR83, CARD14, CCT7, PROSER1, E2F6, EPN1, PATL1,
DUSP11, BSDC1, ALS2, NT5M, SPATA6, CCDC61, PLA2G4C, RAB11B, OSBPL2, SPAG4, ZNF669, OBI1, H2AZ1, TSC22D2, LIMCH1, CNOT3, HIP1R, PRPSAP1, ZNF326, MPHOSPH10, HSPE1, PKP1, TMEM9B, PSMD3, MEMO1,
SMAD6, RPS20, MAGT1, SLC23A2, RAB3D, AP3S2, VTA1, USP8, CLIP1, ARTN, KLHDC10, MRPL58, PLPPR2, B4GALNT3, DPH1, PON2, TMEM86A, RAB3C, SOX9, SWSAP1, ST8SIA1, ERAP2, MAP2K7, PPP4R3A, IFT56,
E2F5, CHMP7, UBE2I, NEMF, STARD7, METTL9, PCSK5, ERCC6L2, WBP2NL, VCP, FAM131C, HCFC1, MYO9A, ADAT1, CCND1, INO80B-WBP1, EME1, LCMT1, RGR, CCDC175, FLCN, ATIC, PRRG2, PRR5-ARHGAP8, TXNL4B,
FBXL20, PKHD1, EFNA1, LUZP1, PRKAR1A, PGAP4, TOMM6, PDXP, AQP7, ETNK2, EID1, TSPAN8, NTPCR, CTDSPL2, SPAG16, LARP6, ADRM1, PBX2, TM2D1, IFNAR1, GOLPH3, MTMR12, RPA2, PDE4D, FAM120AOS,
SBDS, AP2B1, SLU7, MCL1, UBE2S, FAM234A, ATG5, NUPR1, MED17, ACAA1, CAPN3, CAB39L, ZNF781, HS3ST3B1, SWT1, DNAJC8, SESN1, SMIM12, ADA, BNIP1, TMEM161B, H2AC4, TAF6L, HARBI1, DCTN4,
DDX59, PANK3, TAF12, PTGES2, TIMM8A, ZNF93, CDKL5, BEND3, TARS1, VAV2, ATG2A, LINS1, CCDC59, SSBP4, CHD1, ADD2, TPM3, EID2, SPTY2D1, FCF1, CCNG1, NRM, GRAMD1C, POC1A, OSBPL9,
POLR1B, RAMAC, TNFRSF11B, ZNF443, HSF1, PTPN22, NIBAN3, NFYB, CDC45, LYSMD2, RNF6, AHCYL2, ARPC3, PTEN, CAPN1, LYPD5, TFPT, FAM133B, SAPCD2, PPP3R1, BLZF1, CASP6, SLCO2B1, EID2B, CFAP36,
GPATCH4, RGS5, MORC4, ANKZF1, CPEB2, JARID2, MCM9, PLOD3, STAG3, ATF7IP2, OGA, RNASEL, PWP1, RPS12, TCERG1, RNF41, THAP9, YWHAZ, SMC1A, PMFBP1, ELAPOR1, PRPSAP2, CENPX, CCDC30, CDC73,
SHANK1, IARS1, IL13RA2, MTBP, RPL35A, MASTL, AGRN, CDR2L, CENPQ, CWF19L1, INTS1, H2AC25, PTDSS2, SLC25A45, ACTA2, PSMC4, PLA2G12B, TFRC, NAXE, ERAP1, NRL, CEP290, ZNF337, POLR1A, LNX1,
FGFR1OP2, MDH1, WDCP, ISOC1, COMT, NDUFV3, WDR54, HAUS3, PEMT, EIF4A3, MECP2, KIAA1671, ABLIM1, PLCH1, NAIF1, BCO2, JUN, DHFR, NPR1, DUSP4, SEC62, MRPL20, NLK, GPN3, LMNB1,
XRCC5, SEMA4F, ZNF772, ST6GALNAC2, NDEL1, SIRT4, FHIT, NPY1R, PDCL, VIPR1, TMEM231, NOL11, SENP3, SHKBP1, TREX1, CLVS2, EIF3A, NOL6, PSMC3, CCSER1, GMEB1, WDR91, SYCE3, NECAB3, SLC25A24,
HOPX, GIPR, INPP5D, ZBTB37, PROKR1, PCNX3, BET1L, ZNF512, PET100, BDH2, STXBP1, ARSB, TRIM69, OLFM2, TNF, SYT7, RNF185, MESD, SRGAP2, ATOH1, REEP6, UTP3, TRIM26, SLC6A9, NDUFS1,
HDAC4, HOXC4, VPS28, RND1, LRRC4C, WDR81, CEP20, USP12, PSRC1, C19orf44, RNF146, KRR1, RECQL5, PRKCSH, FREM2, TTYH3, CEBPZ, COMMD2, TRIP10, NDUFC2-KCTD14, CENPT, DNM2, CTNNBL1, DCTN5, TOGARAM1,
TAOK1, UPK3BL1, ZNF546, CLASP1, DEPP1, NME1, RPS13, EFNA3, BMP6, MRPS14, GDE1, RPS6, TGIF1, PCGF2, SESN3, CSNK1E, TMEM167B, RARG, DNAJC18, SARS2, EIF2S2, HEMK1, GYG1, NDUFV1, MAP3K13,
THRB, PRG4, BEX2, VRK3, BTN2A1, CHD6, ZNF487, STRIP1, MRPL54, TMEM62, UBC, TANC1, FYRD1, CS, APIP, COX18, NUF2, KANSL1, VRTN, COP1, MAP2K6, BPNT1, TMEM198, SLC9A9, ZSWIM7,
TFG, ELF1, RPL38, PRRX1, PGRMC2, PIBF1, C19orf81, DNAI7, PRMT7, TRIM62, ECI1, ALG10, DDA1, KAT6B, ANAPC16, CD63, PACSIN2, EPS8, SOS2, PSMD4, QARS1, RBBP8NL, MRPL1, TOGARAM2, ASB9,
ACTR2, C22orf39, CAPS2, STING1, SASH1, CAT, ARNT, REST, CFAP58, CNIH1, GDPD1, EEF1E1-BLOC1S5, CFAP73, TSLIG3A, PKHD1L1, UVRAG, CDX2, ADPRM, AGPAT1, RRAS, PSMD8, GMPPA, ZSCAN20, ZNF280A, IRF2,
TSN, USP1, FGF4, CFAP126, HMGN4, CKS1B
